# biotin metabolic process

Organism: Xenopus tropicalis
Source: Gene Ontology annotations
Aspect: biological process
Evidence codes: IBA biological aspect of ancestor

The chemical reactions and pathways involving biotin, cis-tetrahydro-2-oxothieno(3,4-d)imidazoline-4-valeric acid; the (+) enantiomer is very widely distributed in cells and serves as a carrier in a number of enzymatic beta-carboxylation reactions.

Genes annotated directly (1):
- btd (biotinidase): involved in, IBA

Identifier: GO:0006768
Synonyms: biotin metabolism; vitamin B7 metabolic process; vitamin B7 metabolism; vitamin H metabolic process; vitamin H metabolism
Parent terms: is a sulfur compound metabolic process; is a monocarboxylic acid metabolic process
